Submucous cleft palate
Homo sapiens, DisGeNET, all sources

UMLS: C4551487
Class: Congenital Abnormality

Score 0.3 or more (3):
UBB, MED12, GRHL3

Score 0.1 to 0.3 (1):
- PUF60 (poly(U) binding splicing factor 60)

Score below 0.1, mostly text-mined (9):
SMCP TBX22 CALML3 IRF6 TGFB3 CSRP3 HYAL2 KLK8 COTL1
